# TIGD4 human tf ARCHS4 coexpression

Organism: Homo sapiens
Source: Enrichr library ARCHS4 TFs Coexp
Set type: genes whose expression correlates most with the named gene across public RNA-seq samples
Resource: http://amp.pharm.mssm.edu/archs4

Genes (299):
CDH12P2, VWA3A, HMGN2, EYA3, CEP57, FAM86B2, CTC-421K24.1, RFC4, PSMC3IP, RP11-420K14.6, RAD51AP1P1, RAD51AP1, CLDN10, TSPAN3, ADGB, SPMIP6, ZMYND19P1, MACIR, TRPC1, DNAI7, SDK2, SRP14, NPM1P17, ETFRF1, PRKRA,
BRI3BPP1, LRP6, PAICS, HYDIN, MAP1B, TBL1XR1, RARS1, MAK, DUSP10, ZNF355P, IFT74, RP11-203I2.2, ERLEC1P1, NPM1P19, STOML3, EIF2S1, TRAM1L1, CFAP300, VRK1, DAAM1, BRCC3, PSMC6, RPL23AP63, SPAG16, CFAP61,
WASHC2FP, WDR12, ALDH7A1, YWHAE, HNRNPA1P73, PTGES3, FZD3, IFNL3P1, MSMO1, ETNK1, TSTD3P, HELLS, CMKLR2, GLYATL1P2, TEX26, CTA-331F8.1, ANKRD46, FOXG1, ZNF730, ODAD2, CCDC90B, TMEM209, VWA7, RPL12P24, RO60,
IQCH, C1QTNF9, HOATZ, WI2-89927D4.1, CDH2, ZNF334, PTCHD4, DNAI3, RP11-303G3.6, MTND4P25, THPO, RP4-635E18.9, CDO1, TMSB15A, SUMO1, SNX6P1, ARF4P1, TMEM67, UBE2V2, FSIP1, RP1-22N22.1, C6orf62, TMEM232, DNAI4, MPLKIP,
PRSS37, DNAH7, DIPK2A, EXTL2, ZNF813, KCNK10, DNAH9, C18orf54, FOCAD, RP11-1017G21.3, HDAC2, RPL7P52, CREB5, SBNO1, BEX3, CBX5, MORF4L1, CFAP91, EQTN, AC092881.1, PDE6A, AKAP14, LINC01347, SKP1, ANKRD66,
EFHC1, MAP3K19, RSPH10B2, MLF1, PTBP2, AASS, ANKRD45, CBR4, TEX9, ARMC2, LIX1, HPF1, POGLUT1, VDAC1P4, DYNLT2, SETBP1, CNN3, TCTN2, SRSF6, COX11, RAMAC, EBLN2, DERL2, HMGCS1, HSF2,
SGPL1, ACTR3B, ELP4, COL4A6, FASTKD2, TRIM60P18, PGK1, MMS22L, CSNK1A1, BNIP3, METTL17, RPL18AP7, MDH1B, RGS7, ZNF566, CIMAP3, RIMKLBP1, CTC-359D24.3, IFT88, SPATS1, SORBS2, KCTD6, KBTBD6, EIF5A2P1, RP11-618P13.1,
COL11A1, OSGEP, GPM6B, FKTN, ZNF891, ST6GALNAC5, RAB30, ZBBX, OR7E22P, SRSF3, POU5F1P4, BBS4, CFAP418, MOXD1, MYG1, SRP9, COA1, ZNF280C, LY6G6D, RFX3, CFAP206, PSMB5, TSPAN6, UFSP2, BARD1,
GRM8, RFX4, RP11-730B22.1, RP3-363L9.1, PCNX4, MORN5, ZNF426, COL4A5, HAT1, MYEF2, POLR2D, RP11-701H24.9, LRRCC1, MAGED2, AGBL3, HSPA8P15, RP11-255H23.2, REC114, DNAH6, SMU1, CDKAL1, CFAP77, RP1-138B7.4, LDHB, DYDC2,
PSAT1, SCOC, APOO, NHLRC2, BTF3L4, FAM110B, MORF4L2, PLCZ1, LIG4, RP11-50D9.4, GDPD2, HAUS1, ATAD5, PSPHP1, ZNF214, CFAP96, TTI1, CPLX4, AGMO, DNAAF11, RP11-80H18.3, NASP, FAR2P1, CFAP95, YEATS4,
NEK11, LMLN, DYNC2LI1, ARMCX4, CDH6, TMEM47, DAMA-236L13.19, MPDZ, LRRC9, CASP2, NR2C1, TMEM41B, TPI1, HACD3, SNCAIP, EML1, FBXW10, C3orf62, RP11-556O9.3, CABCOCO1, PLK4, SRGAP2B, CFAP47, CPT1C, FAM171B,
TTLL1, HMGN3, SLC35F1, SLIT2, PRH1-PRR4, DNAH11, RNASEH1P1, CIAPIN1, DAW1, RBBP4, CWC27, CTD-2266L18.1, IPO9, ZNF880, UBE2W, DCLRE1C, ANAPC13, WSB1, KRABD2, FDFT1, PSIP1, SUPT16HP1, RP11-460E7.8, PSMG3
